Organism: Homo sapiens
Source: CellMarker 2.0
Tissue: Pancreas
Condition: normal

Marker genes (8):
- CD19 (CD19 molecule): experiment (PMID 34702715)
- GCG (glucagon): experiment (PMID 32375897)
- IAPP (islet amyloid polypeptide): experiment (PMID 32375897)
- INS (insulin): experiment (PMID 32375897)
- PPY (pancreatic polypeptide): experiment (PMID 32375897)
- REG1A (regenerating family member 1 alpha): experiment (PMID 32375897)
- SST (somatostatin): experiment (PMID 32375897)
- TTR (transthyretin): experiment (PMID 32375897)

Cell type: B cell, Pancreas
Cell Ontology: CL:0000236
Papers: Single-cell RNA-seq with spike-in cells enables accurate quantification of cell-specific drug effects in pancreatic islets. Genome biology 2020 (PMID 32375897) | Single-cell sequencing unveils distinct immune microenvironments with CCR6-CCL20 crosstalk in human chronic pancreatitis. Gut 2021 (PMID 34702715)
